peters
Homo sapiens, Harmonizome dataset GeneRIF Biological Term Annotations

Set type: biological term
Association: gene-biological term associations from literature-supported statements describing functions of genes
Measurement: association by literature curation

Genes (8):
PITX2, MAF, CYP1B1, FOXC1, B3GLCT, TGFBI, SOX3, PAX6
